Organism: Homo sapiens
Source: Gene Ontology annotations
Aspect: molecular function
Evidence codes: IEA electronic annotation

Genes annotated directly (1):
- AVP: enables, IEA

GO term: V1B vasopressin receptor binding
Binding to a V1B vasopressin receptor.
Identifier: GO:0031895
Parent terms: is a vasopressin receptor binding
